Organism: Homo sapiens
Source: Alliance of Genome Resources disease annotations
Evidence codes: IAGP association of genotype and phenotype

Associated genes (1):
- IFT172 (intraflagellar transport 172): implicated, IAGP

Disease: Bardet-Biedl syndrome 20
A Bardet-Biedl syndrome that is characterized by rod-cone dystrophy, postaxial polydactyly, truncal obesity, renal anomalies, and learning disability, as well as hypogonadism in males and genital abnormalities in females and that has material basis in homozygous mutation in the IFT172 gene on chromosome 2p23.
Identifier: DOID:0081009
Synonyms: BBS20
Parent terms: is a Bardet-Biedl syndrome
